Organism: Canis lupus familiaris
Source: Gene Ontology annotations
Aspect: biological process
Evidence codes: IBA biological aspect of ancestor; IEA electronic annotation

Genes annotated directly (2):
- PCM1 (pericentriolar material 1): involved in, IEA; IBA
- SEH1L (SEH1 like nucleoporin): involved in, IEA; IBA

Genes annotated directly: involved in, IBA; IEA (4):
- STIL (STIL centriolar assembly protein)
- KIAA0753 (KIAA0753)
- C2CD3 (C2 domain containing 3 centriole elongation regulator)
- CCDC14 (coiled-coil domain containing 14)

Genes annotated directly: involved in, IEA (8):
- HOOK3 (hook microtubule tethering protein 3)
- SPAG5 (sperm associated antigen 5)
- CEP350 (centrosomal protein 350)
- STK3 (serine/threonine kinase 3)
- CEP78 (centrosomal protein 78)
- CEP250 (centrosomal protein 250)
- PIBF1 (progesterone immunomodulatory binding factor 1)
- CEP131 (centrosomal protein 131)

Further genes annotated to more specific terms (2):
LRRC45, NUDCD3

GO term: protein localization to centrosome
A process in which a protein is transported to, or maintained at, the centrosome.
Identifier: GO:0071539
Synonyms: protein localisation to centrosome
Parent terms: is a protein localization to microtubule organizing center
Child terms with annotated genes: protein localization to centriolar satellite (1); protein localization to pericentriolar material (1)
